# Lung_Joseph04_16genes

Organism: Homo sapiens
Source: GeneSigDB
Tissue: Lung
Study organism: Human
Platform: Custom cDNA Array
Source paper: PMID 15318170, Table31

Table 3 Downregulation of genes associated with cytokine signaling by NaB aGenBank Accession number. bAverage fold change of three experiments.

Genes (16):
IFITM1, IFIT1, IRF2, IL6, CASP3, GBP2, BAG1, IFNGR2, OAS2, STAT6, IL11, IFNAR2, IL1B, IL1R1, IFI16, IL33R
